GO term: ISG15 ligase activity
Species: Canis lupus familiaris
Database: Gene Ontology annotations
Description: Catalysis of the transfer of a ISG15 to a substrate protein via the reaction X-ISG15 + S = X + S-ISG15, where X is either an E2 or E3 enzyme, the X-ISG15 linkage is a thioester bond, and the S-ISG15 linkage is an isopeptide bond between the C-terminal amino acid of ISG15 and the epsilon-amino group of lysine residues in the substrate.
Identifier: GO:0061662
Parent terms: is a ISG15 transferase activity; is a ubiquitin-like protein ligase activity
Aspect: molecular function
Evidence codes: IEA electronic annotation

Genes annotated directly (1):
- HERC5 (HECT and RLD domain containing E3 ubiquitin protein ligase 5): enables, IEA
